# RZZ complex

Organism: Sus scrofa
Source: Gene Ontology annotations
Aspect: cellular component
Evidence codes: IBA biological aspect of ancestor; IEA electronic annotation

A kinetochore component required for both meiotic and mitotic spindle assembly checkpoints.

Genes annotated directly (2):
- ZW10 (zw10 kinetochore protein): part of, IBA; IEA
- ZWILCH (zwilch kinetochore protein): part of, IEA; IBA

Identifier: GO:1990423
Synonyms: Rod-Zwilch-Zw10 complex
Parent terms: is a protein-containing complex; part of kinetochore
